GO term: base-excision repair, AP site formation via deaminated base removal
Species: Candida albicans SC5314
Database: Gene Ontology annotations
Description: A base-excision repair, AP site formation process occurring via excision of a deaminated base.
Identifier: GO:0097510
Parent terms: is a base-excision repair, AP site formation
Aspect: biological process
Evidence codes: IBA biological aspect of ancestor

Genes annotated directly (1):
- CAALFM_C306400CA (uracil-DNA glycosylase): involved in, IBA
